Organism: Homo sapiens
Source: Enrichr library Tissue Protein Expression from ProteomicsDB
Set type: proteins with high abundance in a cell line or tissue by mass spectrometry
Resource: https://www.proteomicsdb.org/

Genes (301):
TIMD4, PPP1R16B, ZNF619, PGAM4, CDK15, TBC1D9, MTBP, HS3ST5, GREB1L, ZUP1, GP5, OVCH1, POU1F1, MAML1, USP9Y, DCAF15, CFAP54, MS4A7, CYP4F3, DSCAML1, REV1, METTL25B, CENPW, MAGEF1, REXO6P,
CD86, FREM2, CHADL, SIGLEC8, ZBED5, SLC24A1, LOXL1, SLC22A10, HERC6, CEP95, CAPN3, FBXW5, IQCN, DEDD2, CDH23, FGF1, TTLL2, KIAA0040, NR4A2, CACNA1E, ZDHHC23, TRPC6, FPR1, ZNF501, ECM2,
SCNN1D, IER5L, SLC25A31, SLC24A5, BTNL2, ADCY10, MARCHF1, NFATC1, CYP4B1, CRLF1, ZFP1, HMGCLL1, KCNMB3, NR3C2, CCDC7, BORA, SREBF1, ATAD3C, ORAI2, SPDEF, ZNF57, DRC11, CITED4, AFAP1L1, ZFP14,
CHCHD7, TMEM232, ACHE, BMP2KL, ANGPTL4, ZNF44, ANKRD2, SLC38A7, ZNF646, ARF3, PCNX2, DVL1, PABPC3, FBXL15, NKX6-1, ACSBG1, CYP1A1, CACNA1I, RAVER2, MT1L, ZNF627, LRRN2, CES4A, KRTAP4-1, TLR2,
PPP1R42, LACC1, SETDB2, CPLANE1, DIPK1A, SOX15, CHFR, DOK4, BMAL2, EDNRA, DRC4, NLRP9, FOXJ1, MAP3K13, RNF26, GLB1L3, YPEL1, C2orf68, OR5AC1, SBNO2, FGFRL1, CYP2E1, CDK5R1, TP63, SLC9C1,
INS, CCDC3, VPREB1, SMAD1, BEST3, SNAP25, DZANK1, COL4A6, KLF4, ZNF672, FBXO5, ARSJ, GRIK2, LRRC73, PHLDB3, GPSM2, PHF20L1, MADCAM1, CST2, VWA3A, TRBC2, ITIH6, PLEKHG7, TEAD4, GRIK4,
HEXD, SULT1E1, SLC36A1, TP53INP2, FAM182A, FAM167B, SLC25A53, ZBTB26, AURKC, SUFU, TIGD5, HINFP, TM6SF1, HECA, LRFN1, GDF10, CDH4, CD96, PCDH19, HACD1, FBXL6, ARHGEF18, GRM3, KPTN, CENPO,
PIGZ, PLEKHN1, FAM53B, PTPN5, LTBR, RNF112, AQP3, KCTD7, RIN2, TTC24, BNC1, ITM2A, ZNF556, TRAF3, ZNF626, POMT1, FOXO1, SLCO2B1, FBXL4, ZCCHC14, HTR7, TRIM7, SLC9A5, LPAR2, DYNC2I1,
ZSCAN5C, RPGR, VSIG1, SLC11A2, HOXA5, ANKRD23, SPRYD3, SWT1, VN1R3, PIK3C2G, IRX2, ARSD, CALML6, TDRD1, RAD51B, AANAT, ABHD16B, NHS, PPP3R2, MAEL, PCDHGA12, FLRT2, POMT2, IDO2, RAB39A,
TRIM37, MAGEB6, GUCY1A2, HIVEP2, ADTRP, GABRR1, IGHE, SLC29A3, RBM44, TSPOAP1, MXD1, TNR, PTPN3, DRAM2, OVOS2P, LRRC27, IL18RAP, OR5AC2, DENND10, C9orf43, MBTPS1, RAB19, SLCO6A1, DNAJC24, SLC38A6,
CCDC191, EXD3, PREX2, SHOC1, PTCD2, TNFRSF11B, LGALS12, VN1R5, HHIP, EP400P1, AZIN1, ADGRF3, CDK20, NEK8, PRDM8, DEF8, ACMSD, TMC4, KLHL26, CRH, CYSLTR2, SLC35A4, UBE3D, ATP2B2, CDK8,
CASS4, CSMD1, VDR, GPRIN2, AADACL4, CCND2, DRC12, GRIA4, DIPK1C, LRRC8B, KLHDC10, MAGEA10, ADGRL1, MRNIP, OR51V1, PRICKLE2, KLHL36, CACNA1D, NT5C1A, HCRTR1, ZNF639, CNGB1, PIM2, JRK, CITED2,
CEP19

Gene list: HMT-3522 cell
